Organism: Homo sapiens
Source: DisGeNET, all sources
Class: Disease or Syndrome

Score 0.3 or more (40):
DNAJB2, KIF5A, NTRK1, ALDH3A2, ATM, ATP7A, CACNB4, FGF14, FXN, ITPR1, KCNA1, KCNC3, L1CAM, MRE11, MTTP, PEX7, PHYH, PLP1, PRKCG, SCN9A, SLC1A3, SPAST, SPG7, SPTBN2, TTPA,
WASHC5, PNPLA6, SPART, ZFYVE26, SACS, SPG21, APTX, TDP1, TWNK, COQ8A, SIL1, SPG11, ZFYVE27, NIPA1, TTBK2

Score 0.1 to 0.3 (2):
MPZ, PMP22

Score below 0.1, mostly text-mined (62):
- GJB1 (gap junction protein beta 1)
- RNMT (RNA guanine-7 methyltransferase)
- MAD2L1BP (MAD2L1 binding protein)
- KIF1B (kinesin family member 1B)
- HSPB1 (heat shock protein family B (small) member 1)
- EGR2 (early growth response 2)
- GARS1 (glycyl-tRNA synthetase 1)
- TTR (transthyretin)
- TRPV4 (transient receptor potential cation channel subfamily V member 4)
- SH3TC2 (SH3 domain and tetratricopeptide repeats 2)
- HINT1 (histidine triad nucleotide binding protein 1)
- GART (phosphoribosylglycinamide formyltransferase, phosphoribosylglycinamide synthetase, phosphoribosylaminoimidazole synthetase)
- LMNA (lamin A/C)
- PXMP2 (peroxisomal membrane protein 2)
- GAN (gigaxonin)
- MTMR2 (myotubularin related protein 2)
- MFN2 (mitofusin 2)
- NDRG1 (N-myc downstream regulated 1)
- SPTLC1 (serine palmitoyltransferase long chain base subunit 1)
- BSCL2 (BSCL2 lipid droplet biogenesis associated, seipin)
- PRX (periaxin)
- ABCA1 (ATP binding cassette subfamily A member 1)
- DST (dystonin)
- CMTX3 (Charcot-Marie-Tooth neuropathy, X-linked 3 (dominant))
- CNTF (ciliary neurotrophic factor)
- CSF1 (colony stimulating factor 1)
- DBH (dopamine beta-hydroxylase)
- LPAR1 (lysophosphatidic acid receptor 1)
- GOT2 (glutamic-oxaloacetic transaminase 2)
- HK1 (hexokinase 1)
- HSPB2 (heat shock protein family B (small) member 2)
- HSP90AA1 (heat shock protein 90 alpha family class A member 1)
- IGFALS (insulin like growth factor binding protein acid labile subunit)
- IGHMBP2 (immunoglobulin mu DNA binding protein 2)
- KARS1 (lysyl-tRNA synthetase 1)
- ABCC1 (ATP binding cassette subfamily C member 1 (ABCC1 blood group))
- MTM1 (myotubularin 1)
- MYO1A (myosin IA)
- NGF (nerve growth factor)
- NTF3 (neurotrophin 3)
- RFC1 (replication factor C subunit 1)
- CCL2 (C-C motif chemokine ligand 2)
- SLIT3 (slit guidance ligand 3)
- SOD1 (superoxide dismutase 1)
- SOX10 (SRY-box transcription factor 10)
- SRI (sorcin)
- WARS1 (tryptophanyl-tRNA synthetase 1)
- CNTNAP1 (contactin associated protein 1)
- BUD31 (BUD31 spliceosome associated protein)
- HSPB3 (heat shock protein family B (small) member 3)
- LITAF (lipopolysaccharide induced TNF factor)
- FIG4 (FIG4 phosphoinositide 5-phosphatase)
- FBLN5 (fibulin 5)
- DCTN2 (dynactin subunit 2)
- NTNG1 (netrin G1)
- HSPB8 (heat shock protein family B (small) member 8)
- ICOS (inducible T cell costimulator)
- GDAP1 (ganglioside induced differentiation associated protein 1)
- SLC5A7 (solute carrier family 5 member 7)
- INF2 (inverted formin 2)
- SBF2 (SET binding factor 2)
- LRIG3 (leucine rich repeats and immunoglobulin like domains 3)

Disease: Inherited neuropathies
UMLS: C0598589
